# ZNF680 (zinc finger protein 680)

Organism: Homo sapiens
Source: TransmiR v3, ChIP-seq

Level 1: binding at a predicted promoter (10):
hsa-mir-8089, hsa-mir-3140, hsa-mir-195, hsa-mir-497, hsa-mir-4421, hsa-mir-12136, hsa-mir-2110, hsa-mir-1244-4, hsa-mir-5693, hsa-mir-6500
